GO term: signal peptidase complex
Species: Aspergillus nidulans FGSC A4
Database: Gene Ontology annotations
Description: A protein complex that is located in the endoplasmic reticulum membrane and cleaves the signal sequence from precursor proteins following their transport out of the cytoplasmic space.
Identifier: GO:0005787
Parent terms: is a membrane protein complex; is a endoplasmic reticulum protein-containing complex; is a serine-type endopeptidase complex; part of endoplasmic reticulum membrane
Aspect: cellular component
Evidence codes: IBA biological aspect of ancestor; IEA electronic annotation

Genes annotated directly: part of, IBA; IEA (4):
ANIA_09460, ANIA_01525, sec11, ANIA_11133
